Organism: Homo sapiens
Source: Gene Ontology annotations
Aspect: molecular function
Evidence codes: IBA biological aspect of ancestor; IDA direct assay; IEA electronic annotation; IMP mutant phenotype; ISS sequence or structural similarity; NAS non-traceable author statement; TAS traceable author statement

Genes annotated directly (20):
- HCN1 (hyperpolarization activated cyclic nucleotide gated potassium channel 1): enables, IMP PMID:22748890
- HCN2: enables, IMP PMID:22748890
- HCN3 (hyperpolarization activated cyclic nucleotide gated potassium channel 3): enables, IDA PMID:16043489; IMP PMID:22748890
- HCN4 (hyperpolarization activated cyclic nucleotide gated potassium channel 4): enables, IMP PMID:22748890
- NALCN: enables, IMP PMID:32494638; IDA PMID:32698188
- PKD2 (polycystin 2, transient receptor potential cation channel): enables, IDA PMID:11252306; IMP PMID:27071085; IBA
- SCN10A: enables, IMP PMID:23115331; IDA PMID:9839820; IEA; IBA
- SCN11A: enables, IDA PMID:12384689; IMP PMID:24036948; IMP PMID:24776970; IEA; 1 more
- SCN1A: enables, NAS PMID:10742094; IMP PMID:14672992; IEA; ISS; 1 more
- SCN2A: enables, IDA PMID:1325650; IMP PMID:17021166; IMP PMID:28256214; IMP PMID:29844171; 3 more
- SCN2B: enables, IEA
- SCN3A: enables, IDA PMID:35277491; IEA; IBA
- SCN4A: enables, TAS PMID:10218481; IDA PMID:12766226; IDA PMID:30190309; IEA; 1 more
- SCN4B: enables, IDA PMID:12930796; IEA
- SCN5A: enables, IDA PMID:1309946; IDA PMID:14500339; IDA PMID:17592081; IDA PMID:19074138; 8 more
- SCN7A: enables, IEA; IBA
- SCN8A: enables, IDA PMID:21078353; IDA PMID:25239001; IMP PMID:25725044; IDA PMID:29726066; 5 more
- SCN9A: enables, IDA PMID:17145499; IDA PMID:7720699; IEA; IBA
- TMEM43 (transmembrane protein 43): enables, IDA (part of sodium ion transport)
- TPCN1 (two pore segment channel 1): enables, IDA PMID:24776928; IEA

Shown not to apply (1):
- TPCN2 (two pore segment channel 2): enables, IDA PMID:24776928

Complexes and other annotated entities (7):
- HCN4 channel complex: enables, NAS PMID:20829353
- Nav1.3 voltage-gated sodium channel complex, SCN1B-SCN2B variant: enables, IDA PMID:35277491
- Nav1.7 voltage-gated sodium channel complex, SCN1B-SCN2B variant: enables, IDA PMID:30765606
- NALCN channelosome complex: enables, IDA PMID:34929720
- Nav1.6 voltage-gated sodium channel complex, SCN1B-SCN2B variant: enables, IDA PMID:36823201
- HCN1 channel complex: enables, NAS PMID:16043489
- HCN3 channel complex: enables, NAS PMID:16043489

Further genes annotated to more specific terms (1):
SCN3B

GO term: voltage-gated sodium channel activity
Enables the transmembrane transfer of a sodium ion by a voltage-gated channel. A voltage-gated channel is a channel whose open state is dependent on the voltage across the membrane in which it is embedded.
Identifier: GO:0005248
Synonyms: voltage gated sodium channel activity; voltage-dependent sodium channel activity; voltage-gated sodium ion channel activity; voltage-sensitive sodium channel
Parent terms: is a sodium channel activity
Child terms with annotated genes: voltage-gated sodium channel activity involved in cardiac muscle cell action potential (4)
